Organism: Homo sapiens
Source: ChEA3 tissue library, lymphatic
Content: genes co-expressed with the factor in samples of this tissue

Co-expressed genes (300):
HLA-DPA2, RP11-403N16.5, LL0XNC01-37G1.2, MTATP6P24, KYNUP1, SOCS2P2, IGLVV-58, IGHV3-30-2, RPS12P15, HIGD1AP1, FAM86LP, CTC-398G3.6, ART2P, SLC35G4, HMGN2P32, OR7E163P, PRSS46P, THAP12P6, RPL23AP50, RP3-435K13.1, CEACAMP1, CIR1P2, VN2R19P, MTND2P40, OR52B4,
RP5-933K21.2, RP3-323B6.1, VN1R80P, OR7E129P, PCNAP1, AC027612.1, RP11-432M8.18, C1QBPP2, IMMP1LP3, HMGB3P27, ABHD17AP3, RP11-177A2.5, RPL23AP86, TAS2R8, RP11-651J20.1, AC114812.9, RP11-49E18.1, DEFB122, RP11-173G21.1, PHKG1P2, HMGB3P21, RP11-493G17.4, RP11-1348G14.7, HMGB3P1, CTC-352P4.1,
RP11-205A8.3, MTCYBP11, ENPP7P12, HNRNPMP2, POLD2P1, CTD-2021A8.2, AC010894.4, FSCN2, AF146191.1, PRDX2P4, FTOP1, PTBP1P, RP11-54F2.1, RP11-46I1.2, ADAM28, KLF4P1, IGHVII-30-1, CNOT7P2, MTND3P13, RP1-228H13.2, CTB-54O9.9, GDAP1L1, PRELID1P3, PIP5K1P2, RP11-498D10.8,
NANOGNBP2, GS1-388B5.6, CMB9-14B22.1, DCAF13P2, AC010240.3, CTD-2117L12.3, RBP2, H2BP6, RP11-29H23.6, CTD-2194F4.2, RPS27P27, PRSS42P, KRTAP5-3, RP11-343C2.10, RPS7P9, AC024937.4, PCDHGA5, VPS26AP1, RP11-159K7.1, RP11-713C19.1, OR2T29, AC103564.6, OR52P1, OR13E1P, VTI1BP2,
CTB-50L17.2, RP3-382I10.3, CH507-396I9.7, RP11-608O8.2, IGHV7-27, IGHV3-16, RP11-108B14.1, MTND2P9, AP000769.1, P2RY12, AC011816.1, RP11-59H7.1, AC069154.4, POLR2J3, RP11-181D18.4, NEK6, RP11-355O1.7, RPL31P58, ALG1L15P, AC006028.11, WNT2B, RP11-1166P10.6, AF224669.3, DUX4L50, RP11-562A8.1,
CTD-2287O16.3, RPS3AP29, AD000091.3, RP11-12J10.3, SYNE3, MTND4LP13, PCDHGA6, ZNF33BP1, FOXN3P1, SMG1P1, RP11-72B4.2, MTCO3P42, TUBA4B, PLEKHG7, CTD-2146O16.1, RP4-800M22.4, BNIP3P26, RP11-45P22.2, GAPDHP76, MORN1, RP11-823P9.3, MTCO1P54, OR3A5P, SNX22, LARGE2,
PTPN2P1, RP11-40A7.2, MCCD1, RAPGEF1, RP1-172N19.4, OR1K1, DPRXP1, CTD-2301A4.1, RP11-676M6.1, KCNH8, CARNS1, SRIP3, RP13-122B23.9, RAP1AP, NPAP1P4, AL023875.1, STKLD1, MTND1P3, RHBDF2, RP11-351I21.6, RYKP1, OR7E161P, NPHP3-ACAD11, OR51Q1, HLA-DQB1,
RP11-46A10.8, HLA-DQA1, PDLIM1P1, CH17-60O17.6, RP11-147L13.7, MTND2P24, SLC12A3, AWAT1, CIITA, RP1-13D10.2, PLD4, SUMO2P20, TPMTP2, RPS12P26, TLE3, AC013444.1, RP11-161H23.10, DDX11L9, DDX55P1, SEBOX, PRSS44P, SLC7A13, ITPR1, HMGN2P25, RP3-359N14.1,
WDFY4, C15orf40, OR6K1P, LL0XNC01-131B10.2, BCAS4, SETP11, RP5-1061H20.3, H2AB2, IGHV3OR16-6, RP11-815I9.3, RP1-153P14.3, SNX18P13, BTBD6P1, RP11-44M6.3, SBF1, ZRSR2P1, MICAL3, NTN3, KRT18P57, SMG1P4, RHD, BANF1P4, RP11-346E8.1, TSBP1, SLC25A2,
SFR1P1, HIP1R, LPAR5, SNX18P1Y, RP11-759F5.1, BLK, PRDX2P1, TEX9, CTD-2245F17.3, PTPN2P2, ZNF587P1, RP11-492D6.3, COL4A3, PMS2P6, XXYAC-YRM2136_A.2, TBC1D27P, CD80, RCC2P7, OR51K1P, RPL41P2, METTL21A, RBM22P1, PCDHGA8, NPAP1P6, C10orf53,
ZBTB12, ARID1B, CTC-559E9.9, BNIP3P25, CTD-2012J19.1, MEF2C, ELOCP28, PIP, CTAGE7P, AC087163.2, CCNJP2, RP11-116K4.1, FREY1, RP3-412A9.15, SUDS3P1, AC108059.4, HNRNPA3P16, PSG2, FMNL3, CIBAR2, RP11-96J15.2, CALM2P3, RARRES2P4, ZBTB12BP, SAPCD2P1,
RP11-473O4.1, BLOC1S6, TMEM78, INPP5D, TNFRSF13C, FOXI1, CTB-78O21.1, DBNL, MS4A1, TMEM154, KRT18P4, OR13I1P, CTD-2027I19.2, LYL1, DNAJC10, CTA-150C2.20, RP11-564A8.4, FTH1P1, SOX10, AP002381.2, MTND5P28, CRB2, TP53TG5, ROPN1B, CFAP299

Transcription factor: PHOX2A (paired like homeobox 2A)
